# iron ion sequestering activity

Organism: Escherichia coli K-12
Source: Gene Ontology annotations
Aspect: molecular function
Evidence codes: IDA direct assay; IEA electronic annotation; IMP mutant phenotype

Binding to an iron ion to prevent it from interacting with other partners or to inhibit its localization to the area of the cell or complex where it is active.

Genes annotated directly (2):
- ftnA (ferritin iron storage protein): enables, IMP PMID:10049371
- bfr (bacterioferritin): enables, IDA PMID:8477705; IEA

Identifier: GO:0140315
Parent terms: is a metal ion sequestering activity
